GPCR signaling-pertussis toxin
Homo sapiens, INOH, ConsensusPathDB

Genes (262):
ADCY1, ADCY10, ADCY2, ADCY3, ADCY4, ADCY5, ADCY6, ADCY7, ADCY8, ADCY9, ADORA1, ADORA2A, ADORA2B, ADORA3, AGT, AGTR1, AGTR2, AREG, AVP, BDNF, BMP10, BMP15, BMP2, BMP3, BMP4,
BMP5, BMP6, BMP7, BMP8B, BTC, CALCA, CALCB, CCK, CD40LG, CD80, CD86, CGA, CGB3, CGB5, CGB7, CGB8, CRH, CSF2, CSF3, CSH1, CSH2, CXCL8, CXCR1, CXCR2, DBI,
DHH, DLL1, DLL3, DLL4, DRD1, DRD2, DRD3, DRD4, DRD5, EDN1, EDN2, EDN3, EGF, EPO, EREG, FASLG, FGF1, FGF10, FGF11, FGF13, FGF14, FGF16, FGF17, FGF18, FGF19,
FGF2, FGF20, FGF21, FGF22, FGF23, FGF3, FGF4, FGF5, FGF6, FGF7, FGF8, FGF9, FSHB, FZD1, FZD10, FZD2, FZD3, FZD4, FZD5, FZD6, FZD7, FZD8, FZD9, GAL, GAST,
GCG, GDF10, GDF11, GDF2, GDF3, GDF5, GDF6, GDF7, GDF9, GDNF, GH1, GHRH, GIP, GNAI1, GNAI2, GNAS, GNB3, GNB5, GNGT2, GNRH1, GRM1, GRM2, GRM3, GRM4, GRM5,
GRM6, GRM7, GRM8, GRP, HBEGF, HGF, IFNA1, IFNA10, IFNA13, IFNA14, IFNA16, IFNA17, IFNA2, IFNA21, IFNA4, IFNA5, IFNA6, IFNA7, IFNA8, IFNB1, IFNG, IFNW1, IGF1, IGF2, IHH,
IL10, IL11, IL12A, IL12B, IL13, IL15, IL16, IL17A, IL18, IL1A, IL1B, IL3, IL4, IL5, IL6, IL7, IL9, INHA, INHBA, INHBB, INHBC, INHBE, INS, JAG1, JAG2,
KITLG, KNG1, LEP, LHB, LIF, LTA, MLN, MSTN, NDP, NGF, NODAL, NPPA, NPY, NRG1, NRG2, NRG3, NRG4, NTF3, NTF4, OXT, PDGFA, PDGFB, POMC, PPY, PRL,
PRLH, PYY, RGS1, RGS10, RGS11, RGS12, RGS13, RGS14, RGS16, RGS17, RGS18, RGS19, RGS2, RGS20, RGS3, RGS4, RGS5, RGS6, RGS7, RGS8, RGS9, SCT, SHH, SMO, SST,
TAC1, TAC3, TGFA, TGFB1, TGFB2, TGFB3, THPO, TMIGD3, TNF, TNFSF10, TRH, TSHB, TXLNA, VEGFA, VEGFB, VEGFC, VEGFD, VIP, WNT1, WNT10A, WNT10B, WNT11, WNT16, WNT2, WNT2B,
WNT3, WNT3A, WNT4, WNT5A, WNT5B, WNT6, WNT7A, WNT7B, WNT8A, WNT8B, WNT9A, WNT9B
